microRNA set: PRKCE
Species: Homo sapiens
Database: miEAA, miRTarBase mature

microRNAs (8):
- hsa-miR-1-3p
- hsa-miR-107
- hsa-miR-146a-5p
- hsa-miR-205-5p
- hsa-miR-21-5p
- hsa-miR-31-5p
- hsa-miR-342-3p
- hsa-miR-96-5p
